Gene list: CDA
Species: Homo sapiens
Database: Enrichr library BioPlex 2017
Set type: proteins that physically interact with the named protein or belong to its complex
Resource: http://bioplex.hms.harvard.edu/

Genes (10):
APBA3 CDKN2C LIN7A MPP2 MTMR6 MTMR9 PALS2 PYM1 RNF181 ZMYM6
